# hcp-4 (HoloCentric chromosome binding Protein)

Organism: Caenorhabditis elegans
Source: TransmiR v3, ChIP-seq

Level 1: binding at a predicted promoter (2):
- cel-mir-249
- cel-mir-239a
